Organism: Macaca mulatta
Source: Gene Ontology annotations
Aspect: biological process
Evidence codes: IEA electronic annotation

Genes annotated directly: involved in, IEA (5):
FUT1, GFUS, RIN2, RRAS, PLPP3

GO term: positive regulation of endothelial cell-matrix adhesion
Any process that activates or increases the frequency, rate or extent of endothelial cell-matrix adhesion.
Identifier: GO:1904906
Synonyms: up regulation of endothelial cell-matrix adhesion; up-regulation of endothelial cell-matrix adhesion; upregulation of endothelial cell-matrix adhesion
Parent terms: is a positive regulation of cell-matrix adhesion; is a regulation of endothelial cell-matrix adhesion
Regulates: positively regulates endothelial cell-matrix adhesion
